# sequence-specific double-stranded DNA binding

Organism: Escherichia coli K-12
Source: Gene Ontology annotations
Aspect: molecular function
Evidence codes: IDA direct assay

Binding to double-stranded DNA of a specific nucleotide composition, e.g. GC-rich DNA binding, or with a specific sequence motif or type of DNA, e.g. promotor binding or rDNA binding.

Genes annotated directly (1):
- xisR (excisionase): enables, IDA PMID:26530864

Further genes annotated to more specific terms (172):
aaeR, abgR, acrR, adiY, agaR, appY, araC, arcA, argR, ascG, atoC, baeR, basR, bdcR, betI, bglJ, birA, btsR, cadC, cbl, cecR, chbR, citR, comR, cpxR,
cra, creB, csgD, csqR, cueR, cusR, cysB, cytR, deoR, dgoR, dhaR, dinJ, dnaA, dnaC, ebgR, envY, eutR, exuR, fadR, feaR, fecI, fhlA, fimZ, fis, fliZ,
fnr, frmR, fucR, fur, gadW, gadX, galR, galS, glaR, glcC, glnG, glrR, gntR, H-NS, higA, hipA, hipB, hprR, hyfR, hypT, idnR, ihfA, ilvY, kdpE, lacI,
leuO, lexA, lgoR, lldR, lrhA, lrp, lsrR, malI, mcbR, melR, metR, modE, mraZ, nadR, nanR, narL, narP, nikR, norR, ompR, oxyR, paaX, pdeL, pdhR, phoB,
phoP, prpR, pspF, ptrR, punR, purR, putA, pyrR, qseB, rbsR, rclR, rcnR, rcsB, relB, relE, rhaR, rhaS, rpoD, rpoH, rpoN, rpoS, rspR, rssB, rstA, rtcR,
rutR, seqA, sgcR, sgrR, slmA, soxS, srlR, stpA, tdcA, torR, torT, treR, tyrR, uhpA, uidR, ulaR, uvrY, uxuR, xylR, xynR, yafC, yahB, ybcM, ybeF, yciT,
ycjW, ydaV, ydeO, ydiP, ydjF, yeeY, yeiE, yfiE, ygbI, ygeV, yhaJ, yidL, yidZ, yieP, yijO, yjhU, yjjQ, ypdC, yqhC, zntR, zraR, zur

Identifier: GO:1990837
Synonyms: sequence-specific dsDNA binding
Parent terms: is a double-stranded DNA binding; is a sequence-specific DNA binding
Child terms with annotated genes: transcription cis-regulatory region binding (168); DNA replication origin binding (4); sequence-specific DNA binding, bending (1)
